GO term: NFAT protein binding
Species: Homo sapiens
Database: Gene Ontology annotations
Description: Binding to NFAT (nuclear factor of activated T cells) proteins, a family of transcription factors. NFAT proteins have crucial roles in the development and function of the immune system.
Identifier: GO:0051525
Synonyms: NFAT binding; nuclear factor of activated T cell protein binding
Parent terms: is a RNA polymerase II-specific DNA-binding transcription factor binding
Aspect: molecular function
Evidence codes: IEA electronic annotation; IPI physical interaction; ISS sequence or structural similarity

Genes annotated directly (6):
- MAPK14 (mitogen-activated protein kinase 14): enables, ISS
- SPI1 (Spi-1 proto-oncogene): enables, ISS; IEA
- PPARA (peroxisome proliferator activated receptor alpha): enables, IEA
- GATA6 (GATA binding protein 6): enables, IPI with UniProtKB:O88942 PMID:11889139
- FOXP3 (forkhead box P3): enables, IPI with NFATC2 PMID:16873067; IPI with NFATC2 PMID:21458306
- GATA4 (GATA binding protein 4): enables, IEA
